Danon disease
Caenorhabditis elegans, Alliance of Genome Resources disease annotations

A lysosomal storage disease that is characterized by cardiomyopathy, skeletal myopathy and intellectual disability and has material basis in mutations in the LAMP2 gene.

Identifier: DOID:0050437
Synonyms: Antopol disease; glycogen storage cardiomyopathies; glycogen storage cardiomyopathy; glycogen storage disease IIB; Glycogen Storage Disease Limited to the Heart; glycogen storage disease type 2B
Parent terms: is a cardiomyopathy; is a X-linked dominant disease; is a glycogen storage disease; is a lysosomal storage disease; is a X-Linked Intellectual Developmental Disorders
Evidence codes: IEA electronic annotation

Associated genes (2):
- lmp-1 (LAMP family protein lmp-1): implicated via orthology, IEA based on Lamp2 (Mmu), Lamp2 (Rno)
- lmp-2 (Lysosome-associated membrane glycoprotein 5): implicated via orthology, IEA based on LAMP2 (Hsa), Lamp2 (Rno)
